# skeletal system morphogenesis

Organism: Xenopus tropicalis
Source: Gene Ontology annotations
Aspect: biological process
Evidence codes: IBA biological aspect of ancestor; IEA electronic annotation

The process in which the anatomical structures of the skeleton are generated and organized.

Genes annotated directly (1):
- ankrd11 (ankyrin repeat domain 11): acts upstream of or within, IEA

Genes annotated directly: involved in, IBA (8):
- col11a1 (collagen type XI alpha 1 chain)
- col11a2 (collagen type XI alpha 2)
- col1a1 (collagen, type I, alpha 1)
- col3a1 (collagen, type III, alpha 1 (Ehlers-Danlos syndrome type IV, autosomal dominant))
- col5a1 (collagen, type V, alpha 1)
- col5a3 (collagen type V alpha 3)
- rflna (refilin A)
- rflnb (refilin B)

Further genes annotated to more specific terms (27):
hoxa3, ventx2, hoxd3, bmpr1b, fuz, ctdspl2, hoxb9, hoxd11, hoxb3, sox9, hoxa11, pdgfra, hoxb4, ifitm5, sox5, hoxc5, hoxa9, hoxa4, hoxd9, nipbl, hoxd4, otor, hoxc11, rac1, hoxc3,
tsku, sox6

Identifier: GO:0048705
Synonyms: skeletal morphogenesis
Parent terms: is a animal organ morphogenesis; part of skeletal system development
Child terms with annotated genes: cartilage condensation (3); embryonic skeletal system morphogenesis (19); bone morphogenesis (5)
